Organism: Gallus gallus
Source: Gene Ontology annotations
Aspect: molecular function
Evidence codes: IEA electronic annotation

Genes annotated directly (1):
- ALDH8A1: enables, IEA

GO term: aminomuconate-semialdehyde dehydrogenase (NAD+) activity
Catalysis of the reaction: H2O + NAD+ + 2-aminomuconate semialdehyde = NADH + 2-amino-muconate.
Identifier: GO:0047102
Parent terms: is a aldehyde dehydrogenase (NAD+) activity
